Transcription factor: gata1a (GATA binding protein 1a)
Species: Danio rerio
Database: TFLink, small- and large-scale evidence

Targets (1199):
gnptg, znf76, ell2, si:ch73-250a16.5, fyrd1, atp5f1c, gp9, drap1, irf2bp2b, micos13, sec61a1b, si:dkey-23a13.22, dcc, drosha, arf5, ppp1r11, alyref, tcf3a, ap1m1, ano9a, ttc5, -, csnk2a2b, ncoa4, abhd6a,
ppardb, pias4a, aste1b, ubn2b, setd1a, tpra1, uqcrc2a, bod1l1, itchb, srsf11, pik3r3a, brd7, si:ch73-55i23.1, cptp, tmem203, pebp1, ints8, jun, eif2ak2, tmem107l, glyctk, prr14, fbxl3a, stip1, scrn3,
tasor2, si:dkey-34m19.3, tab3, golga1, rpl23a, ino80e, nmrk1, trmo, vps13c, ncoa1, ppp2caa, rsl24d1, chtopa, psip1a, arl1, si:ch211-126c2.4, rps2, vars2, cd164, dusp1, tdh, dnajc14, gmps, igfbp5b, blzf1,
uba6, ciroz, brk1, rpp25l, LOC799265, klf11b, lrrc41, nhp2, LOC100535931, drd4-rs, prmt5, tpm1, itsn1, polr1a, mrps26, plekhm3, fgfrl1a, si:dkeyp-113d7.10, sdf4, acap2b, rcan1a, rap1aa, wdr3, zbtb10, riok3,
si:dkey-93h22.7, golga3, top3a, lpin2, dnajc5ga, tmem42a, si:ch1073-363c19.3, slc25a18, cry-dash, pdia7, fosab, bbs10, tollip, ssbp2b, sfxn3, stag2b, mgst3b, dhrs13b.2, alkbh8, ifi27.7, mta2, fbxo31, cdc27, gorasp2, eif3bb,
rrp15, cux1a, ctps1b, abhd14a, ezh1, snx13, ints6l, med25, ints11, kmt2bb, gps2, plxnb1b, tsnax, aif1l, misp, nlrc5, ggps1, dhrs13a.3, senp7b, ensaa, tnpo1, rybpa, slc31a2, hspd1, mindy1,
taok3a, si:ch211-207c6.2, hnrnpaba, cmtm7, cox7a1, nrde2, fkrp, ncalda, faxdc2, mrps21, tardbpa, slc4a1a, slc41a1, hnrnpa3, nxt2, pabpn1, orc2, scmh1, thap4, u2af1, pnpla7b, rpl41, epor, srpra, nrbp2b,
si:dkey-100n23.5, cep170aa, acvr2bb, vps29, ift38, tiparp, cog8, dusp11, atg10, uap1, phf23b, srsf2a, lss, aftphb, cars1, lig4, g6pd, epb41b, xpo6, esco1, pdk4, sh3gl1b, hnrnpm, znf148, ubc,
gtf2a2, tapt1a, pus10, fh, dus3l, thap1, adcy9, otud5a, grsf1, crtc2, urb2, keap1b, kif20bb, cyb5r1, ercc5, usp25, foxo3a, selenoo1, klhdc4, pora, sfxn1, dipk2b, ap2b1, tmem165, tfam,
maml3, slc6a16b, si:ch211-243j20.2, eif4a1a, zfand2a, timm17a, colgalt1, tmem150ab, daxx, ftr76, rnf8, pdk1, hoxb4a, nsd2, pgam5, pfn2b, kdm4ab, smim12, zfp91, larp4aa, kdm4aa, caly, bnip3lb, srp68, serhl,
tmbim4, nipsnap2, cyc, bahcc1b, gata1a, dph1, irf9, zgc:153867, meaf6, tax1bp1b, abhd17b, brip1, ankrd6b, gpr108, fanci, fryl, synj1, ube2h, glo1, bcs1l, trafd1, fam193a, ba1;ba1l, iftap, si:ch211-197h24.9,
ptpa, commd7, gid8a, atosa, purba, klf13, ftr12, badb, coq9, cpt1ab, hemgn, cbsb, ddb1, adrb3a, eif3c, tyk2, si:dkey-88p24.11, ipo13b, rtel1, cops3, mtbp, abcb10, haus8, abtb1, rpp30,
cenpp, ptprea, ndufc1, mbd6, telo2, mis12, mrpl11, srprb, ubfd1, pknox1.2, smcr8a, si:dkey-20i10.7, gaa2, si:ch211-250g4.3, rab21, g3bp2a, psmc6, sephs1, dido1, atf5a, ankrd13a, cnot2, wdr76, ttc7b, nol8,
map3k8, ak4, rnf20, cishb, zc3h6, eci1, im:7138535, dhrs12, stard3, ext2, myg1, drc4, patz1, pknox1.1, si:ch211-74m13.1, mier1b, alas2, hsc70, pex3, dcaf13, nip7, socs5b, adat2, tardbp, asb2b,
nr1d2a, tmod4, wdr81, scarb2c, si:dkey-33c14.7, snrkb, madd, zranb2, tg, mpdu1b, mrpl16, lias, fbxl5, eif3f, zfyve9a, tpd52l2b, tubb1, rsph10b, mrm2, ripor3, cpsf1, jak1, emc10, rassf5, si:dkey-24l11.2,
nt5c2l1, rbm39a, eps15, snrka, ophn1, mapre1a, psme3, mast3b, fus, lsm6, dnaja2a, abhd17ab, psmc2, cp110, pfdn6, ube2d1b, slc27a6, si:dkey-249d8.1, palb2, snip1, si:dkey-100n23.3, adnpb, cenpm, tpst1, tcf25,
ciapin1, lamp2, emc6, gdap2, wdr89, mrpl41, sirt7, ampd3b, dnajb2, aldh3a2a, ppp1r13bb, timm50, aak1a, cdc20, cep192, wdr37, ciz1a, alg8, rida, slc60a2b, ndufaf1, dbnlb, si:ch73-193c12.2, papolg, si:ch211-128m15.3,
cyb5r3, si:ch211-202a12.4, hipk1b, pcnp, slc12a7a, sv2, nfil3-6, ndnl2, tnfrsf11a, eif4ebp3l, acd, si:dkey-66i24.8, rab34b, ngs, fbp1b, prmt9, cyb561a3a, septin3, hmgcs1, larp4b, nol10, snapc3, pik3c3, acad8, rundc1,
ube2ib, ciao1, ccdc186, dynlrb2, paqr9, fdxacb1, mob4, ciarta, psmd4a, ints7, rbm25a, ctbp2a, dusp8a, slc4a7, rpl39, dnajb12a, si:dkey-237i9.1, tcf3b, ddx27, hdhd3, atp7a, lbr, cpsf2, trmt61a, pfkma,
mfn2, arnt, nfkbiaa, gpr137, cdk2, h2az2b, sart1, taf13, ccnc, agfg1a, rsrp1, znf646, psmb3, tm9sf1, ube2s, si:dkey-174n20.1, rnf5, h2az2a, dbi, LOC561073, cry3b, upf3b, plbd1b, mknk2a, cfap36,
znf990, stom, si:cabz01074946.1, htr6, npl, ppm1ka, adpgk2, foxp1a, hprt1l, uspl1, capzb, si:dkey-97l20.6, prdm4, lsm5, peds1a, acsl1a, stat1b, slc6a22.2, c2cd3, cgrrf1, si:ch211-113e8.11, cdk10, atg4db, adprh, rbm4.3,
cox8b, hnrnpa0a, arid1ab, cyp20a1, prpf4, ano5b, picalma, gpr155a, pim2, hira, eif2s2, slc52a2, micu1, aspg, traf3, nucb2a, bcl6aa, maip1, trmt112, chac1, uvssa, cox6c, rbm12ba, asl, thoc3,
hbaa1, eif4g2b, crema, slc26a5, sp1, slc68a1a, pdcd2, use1, nop56, ppp2r5ea, anln, eif4a2, osgn1, jade2, fbxo3, psmf1, sgk1, qdprb.1, ints12, lasp1, il12rb2l, med24, cluha, pcyt2, srfa,
tlk2, si:dkey-251i10.3, wdr90, tslig3b, eif3i, cemip2, cct4, klf11a, mysm1, dmtn, sp4, fam76b, sec63, ppp3cca, strn4, arhgap10, slc45a4b, smad2, ankrd13c, tsnaxip1, slc12a7b, yme1l1a, tmem135, hdac4, DKEY-238C7.11,
cables1, ddb2, ccpg1, vcp, mettl2a, klhdc3l, blf, myo5ab, bcor, rell2, crfb1, armc8, tssc4, pak1ip1, zcchc10, mtf2, ndufa7, med19a, abcc10, steap3, tp53bp1, aff4, ranbp10, hif1al, plac8l1,
xpo1a, ncbp2as2, vps18, foxm1, slc2a9l1, ndufs2, ddhd1b, ndufb6, znf407, srp9, clns1a, sdccag8, ppm1ba, arglu1b, eml1, atxn1b, alad, eif3hb, slc39a1, klhl24b, cd99l2, si:ch211-225b11.4, clic2, ing5b, guk1a,
fhl1a, ecpas, cenpu, arl13b, camkmt, slc25a46, celf1, nfatc3a, snrpe, rpl7l1, si:ch211-153b23.5, aup1, cryzl1, atf4b, dcaf15, hdac6, si:ch211-225b11.1, rps16, zfat, mibp, fntb, casp8, polr2a, slc16a13, otud7b,
diabloa, trub2, impdh2, LOC101886098, si:ch211-9d9.1, noc2l, brap, c1d, ch25hl1.2, yipf6, rfk, si:ch211-276i12.9, hipk2, phlpp1, rab6bb, tmem256, usp33, tdrd3, xylt2, castor1, n4bp1, plekhm1, hspa9, rpl38, dyrk2,
csnk2a1, cntln, tfdp1a, ubl3a, sun2, msl1a, sox6, ncbp2, inpp5ka, cab39l1, zc3h7ba, sema4gb, rexo4, ube2j1, si:ch73-211l13.2, rangap1b, si:ch73-144d13.8, shpk, rabep1, dnajc11a, cdc50c, gskip, frmd8, traf2a, si:dkey-21c1.1,
nfe2, vps35, ufc1, tfr2, cbx8b, chd9, ppp1r3da, rnf215, atp8a1, setdb1a, kif14, phf6, rpl34, ano10a, soul3, ank1a, trim47, mafk, tspan17, clcn5b, chtf8, tdrkh, stx4, calm1a;calm1b;calm2a;calm2b;calm3a;calm3b, ubac1,
kin, egln3, hdhd5, flot2a, ndfip1, anp32e, kansl3, cry1a, jtb, lims1, letm1, bada, fam49a, igf2r, si:ch211-132g1.3, usb1, cep78, rtn4a, neu4, kdelr2b, kbtbd2, rnpep, tusc3, susd1, ccnl1a,
me1, akap7, pde3b, tefa, uqcc2, tra2b, si:ch211-196l7.4, nt5c3a, nudt2, uros, slc30a4, ccdc28b, glod4, ccne1, apmap, mier1a, hebp2, tnfaip1, psmd10, eif4g3b, arhgef39, ubl3b, cers1, h3f3a;h3f3b.1;h3-5;h3f3d, nbr1a,
plekha3, rxrgb, ash1l, pxmp4, kel, ube2m, b3gnt3.4, rpp14, LOC100331045, spcs1, mxd1, u2af2b, im:7151449, si:dkey-250k15.4, hipk3b, ubtd1b, map3k14a, ntng1a, arid1aa, brat1, lats1, si:ch211-262h13.3, rpl9, psme3ip1, etfb,
fam133b, grk3, si:ch73-341k19.1, ehbp1l1a, me2, zfx, hectd1, cnstb, bpnt1, mterf2, ndrg3b, chaf1b, fam217ba, slc25a51b, orc6, agtpbp1, cnnm2a, dhx8, ppp1cc, suco, plekhj1, zftraf1, yod1, si:ch1073-513e17.1, ube2z,
gabarapb, atf7ip, snap29, si:dkey-156n14.3, ap1s2, cdk2ap2, csk, ube2d2, dtx3, atp5pb, ralgapa2, ctsla, mthfd1a, skap2, hbba1.2, slc30a2, mfap4.11, manea, man1a2, senp2, rhoua, fkbp5, wdr53, ap2s1, prmt2,
hdr, si:dkey-23i12.11, gsk3ab, znhit2, apodb, ppp6r3, drg2, rca2.1, srsf5b, atg2b, si:dkey-31c13.1, stpg1, vkorc1, si:ch211-198a12.6, usp5, tsr3, rtn3, tbl1xr1b, zbtb24, znf991, mrpl13, wdfy1, gramd1a, lsm8, hif1al2,
pibf1, ncor1, ankrd27, rnf146, septin6, hmgn2, ppt1, ulk2, bcl2l10, rlim, fth1a, acap3b, pigl, sox4b, cant1b, tab2, mdm2, hbbe2, tspan36, arl6ip1, lrif1, tal1, smarcd3b, dennd10, cltca,
f2r, per1b, grk5l, optn, rabac1, LOC100330838, cdca2, klf6a, dyrk3, slc25a37, mxi1, rbl1, ano5a, tubgcp5, chmp5b, spopla, atxn7, ddx3xa, zp2l2, cyba, crebbpb, cenph, gtf2e2, cdkn1a, slc6a1a,
marchf8, si:dkey-177p2.6, ptcd3, si:ch211-262i1.5, pfkfb4b, narf, slc10a3, phax, pak4, cbsa, elf2b, trappc5, flvcr2b, txndc5, brd2a, rarab, mynn, tbc1d12b, aktip, helb, cnot6a, mvk, zgc:110006, gtf3c2, gnpnat1,
tyw5, trmt2b, get4, ifi44f1, arf1, tomm34, rps4x, timm9, top2b, stat3, fen1, glceb, scarb1, kansl1b, uqcrc1, uba1, slx4ip, spag5, imp4, srsf3a, eif1, micu2, spink2.1, rad23aa, poli,
tmppe, mbtd1, si:ch211-227m13.1, si:ch73-41e3.7, b9d2, pkma, tox4a, mat2b, n4bp2l2, rarres3l, tmem63c, fbxo10, arl4ab, linc-epb41l4a, f7l, chst10, ctdsp2, vma21, crcp, npat, fbxw9, tmem259, wnk4b, gnpat, capn15,
gab3, nlk2, spartb, dytn, nup98, synj2bp, rpusd4, cax2, clgn, ubr5, fignl1, ilf2, csrnp1a, sgk2a, thraa, uxs1, si:ch211-271b14.1, cs, ube2ia, acap3a, tmem150aa, hsd11b1la, rpgrb, znf319b, sf1,
si:ch211-207b24.4, mkks, pik3ip1, cenpv, zranb3, srsf7a, hmg20a, rbbp9, bbip1, zdhhc17, cnep1r1, ska3, terf1, edf1, ogdhb, knstrn, znf142, arhgap5, adam8b, marchf2, gpalpp1, ik, rc3h1b, romo1, gars1,
afmid, gfod1, camk2g2, snapin, mpl, git2a, hibadhb, rbm27, tomm6, kat5a, bloc1s6, gpkow, pabpc1a, copa, atp2b1b, os9, cpsf4, taf10, h6pd, usp16, slc9a1b, gse1b, atg2a, coro2ba, tubgcp3,
rhno1, taok1b, tox4b, agap1, lrrc57, cops7a, ssbp4, sirt2, mrpl4, apbb1, nudt1, derl2, atp2b4, smarca4a, zfhx4, recql5, eif3eb, atp5mc3a, snrnp48, aclyb, snx1a, nap1l4b, si:ch211-103n10.5, yars1, pwwp2a,
pdgfbb, si:ch211-107p11.3, si:ch211-40k21.5, thoc7, egln2, rfesd, nelfb, znf395a, plekha2, mmab, selenow1, cdc42, arrdc2, kgd4, si:ch73-106k19.2, psmc4, srrd, capns1b, stk17al, hes4, dnajb12b, kmt2a, brwd3, psmd6, prss16,
fhdc5, zbtb21, myl7, mycbp, cmss1, sfpq, tspan4b, mia3, cux1b, ubxn1, azin1b, hist1h4l, myo10l3, st3gal3a, prkab1a, ostm1, si:ch73-144d13.7, ccdc77, si:ch73-248e21.7, hspe1, kmt2ba, dnali1, larp7, glcci1a, flot1a,
cpap, txnrd2.2, gp1bb, pafah1b3, ndufv2, si:ch211-113a14.22, ddx20, mpp1, setb, abcf1, stat2, arl15b, mtmr3, clcc1, avpi1, slc15a4, gemin4, mob1ba, snrpc, tmem67, il6st, nmt1b, fkbp4, fbxw11a
